Organism: Homo sapiens
Source: Harmonizome dataset GO Biological Process Annotations 2023
Set type: biological process
Association: gene-biological process associations from curated gene annotations
Measurement: association by literature curation

Genes (19):
SMARCC2 ARID2 SET SMARCD2 SUPT16H HMGA1 NFE2 SMARCD1 SMARCC1 SMARCE1 TNP1 H2AC25 H2BC1 ARID1A SMARCD3 SMARCB1 SMARCA4 GRWD1 SSRP1

Gene set: nucleosome disassembly
The controlled breakdown of nucleosomes, the beadlike structural units of eukaryotic chromatin composed of histones and DNA. (Gene Ontology, GO_0006337)
Link: http://amigo.geneontology.org/amigo/term/GO_0006337
